Organism: Bos taurus
Source: Gene Ontology annotations
Aspect: molecular function
Evidence codes: IEA electronic annotation

Genes annotated directly (2):
- ME1 (malic enzyme 1): enables, IEA
- ME3 (malic enzyme 3): enables, IEA

GO term: malate dehydrogenase (decarboxylating) (NADP+) activity
Catalysis of the reaction: (S)-malate + NADP+ = pyruvate + CO2 + NADPH.
Identifier: GO:0004473
Parent terms: is a malic enzyme activity; is a oxidoreductase activity, acting on the CH-OH group of donors, NAD or NADP as acceptor
